ankle arthritis
Homo sapiens, DisGeNET, all sources

UMLS: C0238650
Class: Disease or Syndrome

Score below 0.1, mostly text-mined (7):
- HLA-DRB1 (major histocompatibility complex, class II, DR beta 1)
- CD46 (CD46 molecule)
- CRP (C-reactive protein)
- IL17A (interleukin 17A)
- IDO1 (indoleamine 2,3-dioxygenase 1)
- STAR (steroidogenic acute regulatory protein)
- MIR155 (microRNA 155)
